Organism: Xenopus tropicalis
Source: Alliance of Genome Resources disease annotations
Evidence codes: IEA electronic annotation

Associated genes (1):
- bbs5: implicated via orthology, IEA based on BBS5 (Hsa), Bbs5 (Mmu)

Disease: Bardet-Biedl syndrome 5
A Bardet-Biedl syndrome that has material basis in homozygous mutation in the BBS5 gene on chromosome 2q31.
Identifier: DOID:0110127
Synonyms: BBS5; BBS5-related condition
Parent terms: is a Bardet-Biedl syndrome
